# hsa-miR-4775

Organism: Homo sapiens
Source: Harmonizome dataset TargetScan Predicted Conserved microRNA Targets
Set type: microRNA
Association: target gene-microRNA associations predicted using conserved miRNA seed sequences
Measurement: association by computational motif search

Genes (1252):
IQCJ-SCHIP1, SCHIP1, NUP107, SLC25A36, TEAD3, GOLM2, CLK4, FZD3, XYLT1, TP53INP2, SPTSSB, DNAAF2, UBE2Q1, CEP55, CDK13, GNAS, ERLIN1, PLP1, METTL23, VAMP4, TOB1, BCL7B, EFNA5, DOP1B, RETSAT,
ATG2B, PKNOX1, TAB2, LZTS2, CADM1, BCL11A, TMEM168, PDX1, LSAMP, SEL1L3, AMT, GOLGB1, KCNT2, MIDEAS, PRDM4, BOLL, ARHGEF9, SLC19A2, PAIP2, KAT2B, GRM5, FEM1C, SNRNP70, ANKRD40, ZFAND3,
LRRIQ1, TDRD6, CDC42, RIPOR2, MLLT10, SOX8, MOB3B, PLPP6, STON1, SOAT1, SCN4B, ARVCF, TSPAN12, PPA1, ARCN1, RYK, RBM27, ITGA11, CBX7, RBFOX1, IHH, CGN, IFT52, SLC25A27, SDC2,
PLAG1, SLC2A13, MKX, SUSD4, MARCHF5, TMEM245, IDH1, MEGF9, MBD1, WASL, NLN, RMND5A, STMN2, EFNB1, TSPYL1, NDNF, PLGRKT, CGRRF1, ABHD17B, IL17F, SDC3, CSNK2A1, PRDM10, STX4, RNPC3,
SNAP25, SYDE2, DYRK1A, TNRC6B, FGD4, SPOCK3, SIX2, LCA5, LRP12, LOC100130357, GPR135, HIKESHI, HOXC10, C1GALT1, TAF4B, DLX5, SST, ZFPM2, AUTS2, TCEA3, FBXO30, RORA, PARN, PIAS1, DKK2,
EIF4EBP2, TXNDC15, MPP7, SNTG2, DNAJA4, CYRIA, B3GNT9, CSMD1, SLC25A46, CD163, RNF14, ZSWIM6, TIMM21, PPP1R16B, LAMA5, SCP2, HTRA2, RIPPLY3, MKRN2, ZNF248, EHF, ZNRF1, SCAF11, TAF4, SLC24A2,
PTBP1, LYPLA2, YME1L1, PRDM12, TNS3, ZSCAN23, UBE2N, WASF3, ASPH, SOX10, RYBP, ADGRE5, COL4A1, PPP1R15B, KLF13, CALCA, SASH1, PGRMC1, RBMS1, STYX, CPEB3, MARK1, NUP153, HSD17B4, CNKSR2,
GRB14, SWAP70, SHOX2, DNAJC21, ACKR4, MYCL, ADAMTS17, MYSM1, LARP4, GCC2, UQCC6, FAM221A, PEX13, COLGALT2, L3HYPDH, ZBTB14, LRP1B, BBS5, LOC200726, CALM2, EEIG1, SLC17A8, IGF1, EGR1, PTGR2,
TWF1, VLDLR, WWC3, CACNA1A, ADAMTS5, AKAP3, ARL5A, SEMA3E, FMO3, CPEB4, PTPN11, CAMKK1, TEX12, IMMP2L, ZNF143, PHF1, SNAPC1, DNAJB12, MFNG, ERCC6L, TMEM184B, ELL3, CILK1, ANK1, BDNF,
CDKN1B, TSEN15, C1orf52, PARP8, STK17B, CUL1, TMA16, VBP1, CACNG2, FOXD4L1, PDCD6IP, TFF1, DLX1, CRKL, KIF3A, EXOSC7, TFAM, PTBP2, RBM12B, ILRUN, MAP2K4, CEP57, ZFP36L1, ZNF518A, MFAP2,
EPB41, ECSCR, C9, BIVM-ERCC5, TSPAN13, SLN, AGMO, CD28, AQP11, TTC16, COL1A2, CCDC73, ERCC5, HDAC8, AJAP1, SLITRK6, MSH4, EN2, KHDRBS2, ATP8B2, ARSB, NOL8, RAB17, AKAP5, OLA1,
STXBP5, CEP57L1, B3GAT1, WDR44, DAZL, C3orf70, ANGPTL1, ACAP2, TCEAL4, ZNF345, TEF, ALDH7A1, NCOA1, OSTM1, CSTA, DAZ3, DAZ2, DAZ1, DAZ4, GSAP, STARD13, ZBED8, CASR, GID4, CDK12,
ZNF181, SLC16A1, N4BP2, ATP11A, NR3C1, SLC25A12, STIL, LENG8, FOXN3, TMEM255A, MAP3K20, DSC3, GNA13, CTF1, UBR5, WDR26, STRBP, ANK3, CENPU, ANKRD11, NOL6, AIFM3, FREM1, CEP295, SOX11,
HUWE1, SLCO3A1, CDC7, PRKCE, VPS54, FAM217B, PDS5A, KMT5A, ST8SIA1, TSHZ2, RMI1, TTLL2, SENP5, NAA15, CRIM1, CACNA1D, RCHY1, MAL2, GSPT2, ZNF24, PCBP2, TSTD3P, GK5, ACTN1, HNRNPA3,
AHI1, ZCCHC14, ISL1, TMED7, NRK, HTR2A, GOLT1B, SHMT1, A1CF, STAG2, RAF1, CRLS1, QRFPR, UST, BORCS7, NPHP3, PLPPR5, KBTBD11, SLC35D1, NPHP4, MSX1, CNOT10, ENKUR, RBL1, C14orf119,
DDA1, TP63, HNRNPF, RNLS, CEP350, OXGR1, ERICH3, MRPL49, CBR4, SAYSD1, ADAMTS18, C8orf44-SGK3, TRPV3, SGK3, OLFM4, TES, MARCHF7, FAM131A, YOD1, LHCGR, NKX2-1, DTHD1, SYT10, KDM4C, PLN,
CHMP1B, DLGAP1, PPP1R21, TMEM135, FAM20A, TMEM68, KDM7A, LRTM2, H2AZ2, ZKSCAN1, POLR1F, CHRDL1, PLXNA2, CHD9, HIPK3, TPMT, CLCC1, LRCH1, OSBP, MSH3, FOXD4L3, SPRY2, ZPBP, UBA5, TEAD1,
HDGF, MRPL15, NOX3, AHR, LLGL1, CEP76, BLTP3A, TRAM1L1, AGPAT4, EGLN1, ADAMTS19, PTGFR, FOXA1, NDST3, NUAK1, ERAS, SERTAD4, CUL3, PGRMC2, DOK6, DMRTA2, XK, ACVR1, NRG1, MCCC2,
RC3H1, MBD2, PYROXD1, LTN1, VPS13B, BRIP1, PDSS2, POC1A, CALR, MAPK6, ARPP19, PSMD7, ZMYND11, ARHGEF2, COL5A1, EYA4, PPP4R4, ZNF260, LATS1, TMEM218, SMCR8, TLK2, PAX7, SBNO1, ATXN7,
CHAMP1, SACM1L, DIP2A, USP14, UGDH, ENKD1, SPIN1, PDE8A, AXIN2, FGF4, PRDM1, CSRP3, PTP4A1, NHSL1, BPHL, MYB, ADGRL1, CCDC106, HEATR5A, RAB8A, RIOK3, PRKAA2, LMBR1, NRN1, ZNF280B,
MEX3B, C2, ITPR3, RALBP1, YWHAE, CAMTA1, USP32, CTTN, LYPLA1, TTC39C, SUV39H2, RAD23B, BID, TMEM230, FBXO22, GCNT2, FSD1L, LSM8, CRNKL1, ITGB8, BECN1, LYSMD3, NPAS2, XPO1, MAFK,
DHX36, NKTR, USP13, CARTPT, EDEM1, LINC03122, RALGPS1, NAMPT, TCF20, CYLC2, STK39, MRTFB, LMX1A, WNT10B, MAP6, KRAS, SMAD9, NAIF1, VAPB, LIMS1, SPIN4, RNF169, ZBTB18, TRIM62, FAM124B,
HAPLN1, POLD3, PDPK1, MEGF10, NFIX, N4BP2L2, AFF3, COMT, NOX4, NAA25, SECISBP2L, WDR72, FSTL1, TNFRSF10B, CCDC198, SETD7, DERL1, LIMD2, CSNK1D, CCDC110, CISD1, GASK1B, MRPL3, RABEP1, TFEC,
GDF10, YTHDF3, ANKRA2, USP6, CPEB2, TMEM165, MPHOSPH8, DAGLA, TFAP4, ADGRL3, ZFHX4, PCDH19, PNN, SYPL1, LY75, DCAF10, PITX2, CA14, HDHD2, MYCT1, PIGV, SEC61G, ZDHHC17, MTMR7, MPDZ,
C11orf97, PRRX1, UBD, ZNF396, MSL1, DOCK4, EPC2, TMEM183BP, METTL8, DPH3, SAMD8, SLAIN2, ST6GAL1, BICRA, DCLK1, DSCC1, PLA2R1, SMAD7, EPCIP, BANK1, ZNF654, GALNT15, PRPF18, NDUFB2, SPRING1,
RXRB, RPS6KA6, ETNK1, STRADA, ATG10, PASK, SIX4, LOX, PAK6, CALCR, MSX2, CS, TOP1, SETBP1, ANTXR1, CLPP, SAR1A, DNAH5, BTBD18, SP2, PDIA3, ZBTB11, KIAA1328, MRPL44, COL11A1,
FZD2, USP37, EMC4, SMAD4, SIRT2, NYAP1, BRCC3, PIK3CA, SMARCA4, TMEM236, ARL1, SSR3, RIMS4, SLC14A1, FOXP1, HS3ST5, PAQR8, USP34, RIGI, NUDT3, CALN1, HYAL2, PI15, PARP9, ATP6V1F,
SLC33A1, IPO11, SNCA, CYC1, DLST, RPS10-NUDT3, PNO1, TRERF1, SKAP2, SVIP, KMO, NCAM2, SHISA3, ST8SIA4, ADAMTSL3, ANKRD17, INPPL1, PLCXD3, GTF3C3, CNEP1R1, PRUNE2, CHST11, DHX15, FGF7, UPP2,
MTHFD1, ARHGAP5, MTMR12, NPC1, HIRA, FCRL4, ZYG11B, RASGRP4, ARHGAP42, SPATS2L, CMTM5, RAB8B, SMIM9, EIF4G2, MACIR, TRA2B, KDM6A, EP300, NRAS, LRRTM3, SLC26A4, TFPI, AIMP1, MAGI2, CA5B,
EMP2, PAXBP1, FAM8A1, TRAF7, EIF2S2, FBLN2, MEF2A, WTIP, EDA, KLF15, SERTAD1, C1QTNF7, RBM24, KDM2A, CDHR3, PRNP, ARHGEF6, LRIG3, DDX50, CLCN5, CDKN2D, CELF6, MTDH, ARF3, GPBP1L1,
ACSL6, ADIPOR2, PTPN21, SFRP2, RPGRIP1L, TRAPPC10, FLVCR1, PAFAH1B2, LIMK2, MAP4K4, EMC1, ITIH5, ATF1, MICOS10, MYBL1, ATP11AUN, ATP5PB, C22orf39, ADAM17, MAP3K13, DNAJC14, PHC3, CSNK2B, CLCN4, MYO1D,
ZBTB39, KTN1, SLC46A3, TMPRSS11D, KHDRBS1, GRB2, B4GALT6, SNRK, CTNNBL1, FAM228A, ELOVL4, ARL13B, WDR1, TAF2, NOVA1, CDK17, MED13, SMCHD1, COPS2, HELZ, DYNC2LI1, CDK19, SUSD5, ATP8A2, MYO6,
HSDL2, EIF4E3, PPP1R8, CELF1, SLC22A15, ELOC, CDKL2, PCMTD1, FMO2, PCDH20, MINDY3, P3H2, RALGAPA2, SMOC2, PHTF2, DAD1, LGSN, MFSD8, HACE1, ALKBH3, H3-3B, CEP44, ANKH, SLC20A1, TMEM151B,
SRSF6, TMEM183A, TRMT1L, TBC1D15, SMAD2, JMJD1C, C5orf47, RDH10, FBXL16, ARHGEF10, STAM, GSE1, RALGAPB, CLYBL, DHRS4L1, NSL1, ASH1L, CELSR1, PAIP1, VEGFA, QTMAN, TOMM70, FBXO9, SIX1, PIGK,
TLR6, GPR85, SMARCC2, THNSL1, PLEKHH2, MAFB, GALK2, DNAAF5, PKN2, CCDC149, DNAJC3, PPIL2, BAG5, EFEMP1, TCF3, MMRN1, CDKAL1, WAC, ATP1A2, TFB1M, CCDC141, RBBP4, PPM1K, ASB7, PRRC2C,
DPY19L4, NIPAL2, VPS36, UTRN, SBF2, ABCF3, ZMPSTE24, DDX3X, USP44, MLX, ACER3, AHCYL2, ZNF592, CNGB3, ATP6V1C1, STK35, RSPO1, ACVR1C, CCP110, ZC3H14, NPAS3, FREM2, MREG, STAM2, PPP2R2A,
HIPK2, DCAF8, PTAR1, STXBP5L, VAX1, FNIP1, ANKRD13C, ZNF292, TMEM100, CELF4, CCDC88A, ZNF197, STAT3, SLC7A14, AEBP2, TMED5, RAB22A, CCDC6, TIMP3, FOXG1, ZNF572, OXR1, UBN2, ATP10B, ALKBH1,
IL20RA, HOOK3, NDFIP2, FUT9, SPAG9, HYCC1, SNTB1, C11orf58, PIGX, ATP2B1, SRGAP1, THBS2, BTBD1, NFIB, CUX1, IGDCC4, FOXO3, CCSER2, EID1, SLC12A2, RSU1, PABIR3, TMTC2, PCDH18, UBE3C,
FHL1, CERS6, PHLDA1, GSK3B, PGM3, ERP44, SLC26A2, TMEM26, NECAB1, NXPE3, CDC50A, NDC1, LRRFIP1, GATAD2B, PCGF3, FLI1, IGLON5, SLC26A7, SNX27, DEPDC1, LRP2BP, POLR3G, TMX3, GTPBP10, AGFG1,
PHF21A, WDFY1, AFF1, FAT3, KCNJ13, ARL6IP6, SPATA6L, POM121C, CISD3, PJA2, THAP9, MOCS1, AASS, PARVA, FBN1, ENOX2, POM121, FAM120A, ABCA13, CHD7, FFAR4, OSBPL9, LUC7L3, ATPSCKMT, DNM1L,
VPS4A, XKR6, SEC62, ALDOB, IKZF1, TBX3, ATG7, GPC6, GPR61, LRRC19, PCDH17, VTI1A, ACADSB, KPNA4, CALML4, BPTF, DPH6, ZBTB24, CREB1, GPR155, ANGPT2, GLIPR1, ANKRD52, CRISPLD1, ERCC4,
PDGFD, LPP, FBXW7, LILRB3, DYNLT5, ARL3, AP3M1, SNX13, DGKE, UBE2K, DCBLD2, FIGN, NUBPL, SPRED1, PTBP3, NR2F2, GK, RELL1, AKAP6, MTF1, EPG5, DENND1B, SLC35E1, MEF2C, WIPI2,
S100PBP, WSCD1, CMIP, RIC1, KRR1, WDR17, IPO5, FRMPD4, REPS2, HLF, DMAC1, RIMKLA, SPTY2D1, LIN7C, ELL2, SRF, SHC3, GPR180, OCLN, ZMYM2, PLEKHA2, CTTNBP2NL, LEPROT, SCN3A, SGCD,
RASSF8, CDC73, FOXJ1, CAAP1, RBM47, HIVEP2, SIAH3, HNRNPU, PRKD3, YAF2, BMP3, CA13, INA, STRIP2, SPOCK1, PPM1F, BMPR2, USP6NL, APBB2, SAMTOR, OSMR, PPP3R2, TENT4B, FAM76B, ENTPD1,
SHE, ZNF507, SOCS4, TYW5, ITCH, SESTD1, CAPRIN1, TGFBR3, RCOR1, ZBED4, CLIC4, GFPT1, IRS1, COL4A4, ZNF831, ANKRD33B, WNT5A, ZNF566, TOMM20, ERC1, ZIC1, C2orf69, ABLIM1, GAB1, ELK4,
EPM2AIP1, INO80D, GRK3, CPPED1, ANTXR2, POF1B, SRRM4, CYP19A1, AGPAT3, BCAT1, RNF24, VCPIP1, TTC33, USH2A, CREBZF, SEMA3D, PLD1, CBX5, SV2B, VANGL1, MMS22L, ARB2A, LAMP2, EIF2S1, STRN,
PAPOLG, SLC6A14, NUP50, DPY19L3, OTULIN, ZBTB8A, RBM33, ZNF793, MINDY2, SEC63, PANK1, RGS5, EPHA7, ACOX1, GATC, ST8SIA3, SERBP1, CTDSPL2, PHIP, VPS53, PAG1, ANKRD12, JAG1, ESR1, EMB,
SP1, GPR107, KLF12, ERI1, PHF20L1, KCNN3, BCLAF3, ITPRIPL2, B3GALNT2, GABRA4, DUSP19, TRMT9B, SHANK2, SSR1, SOWAHC, PAX6, FGF1, AGPAT5, BPNT2, MAPK9, CREB3L2, MIA3, REEP3, MYNN, ST8SIA2,
DGKB, NEGR1, FOXP2, MAP3K2, TMEM127, UBE2W, KIAA0408, LMO3, LRRTM2, LRRC8B, MTCL3, TANC2, MIB1, NHLRC2, PRR11, SYNCRIP, TMEM33, ZNF148, NFAT5, DENND5B, TMF1, USP46, TMOD2, MAPK1IP1L, JCAD,
PSMA5, XPR1, FGF5, LPGAT1, GRIN2A, RNF8, TBL1X, XRN1, YIPF6, ADCY1, ATRNL1, MCTS1, ALPK3, RUNX1T1, SAR1B, PDE10A, APPBP2, STEAP2, MON2, ENAH, SF3B3, PMPCB, PRRG1, NPNT, TOR1AIP2,
LNPK, BTBD9

Link: http://www.targetscan.org/cgi-bin/targetscan/vert_70/targetscan.cgi?mirg=hsa-miR-4775
